Disease: Myocardial Reperfusion Injury
Species: Mus musculus
Database: Rat Genome Database disease ontology annotations
Description: Damage to the MYOCARDIUM resulting from MYOCARDIAL REPERFUSION (restoration of blood flow to ischemic areas of the HEART.) Reperfusion takes place when there is spontaneous thrombolysis, THROMBOLYTIC THERAPY, collateral flow from other coronary vascular beds, or reversal of vasospasm.
Identifier: DOID:9007838
Synonyms: Myocardial Ischemic Reperfusion Injury; Myocardial Reperfusion Injuries
Parent terms: is a cardiomyopathy; is a Reperfusion Injury; is a Myocardial Ischemia
Evidence codes: EXP inferred from experiment; IAGP association of genotype and phenotype; IDA direct assay; IEP expression pattern; IMP mutant phenotype; ISO sequence orthology

Genes annotated directly (300):
- Mir331: ISO from CTD PMID:22050707
- Smad4 (SMAD family member 4): treatment, ISO PMID:22913380
- P2ry12: ISO PMID:20431845
- Mapk14: IMP PMID:14749328
- Rnls: IMP PMID:21178975; ISO PMID:21178975
- Mmp2: IEP PMID:16699069 | treatment, ISO PMID:23889688
- Pld2 (phospholipase D2): ISO PMID:15752718
- Prkcd: ISO PMID:17322024
- Fis1: ameliorates, IEP PMID:30259997
- Sod1 (superoxide dismutase 1, soluble): treatment, ISO PMID:12668130; ISO PMID:19277497; ISO PMID:23629152
- Crp: ISO PMID:21122204
- Rnf41: severity, IMP PMID:21312039
- Hmox1: ISO PMID:12709584 | treatment, ISO PMID:22179023; ISO PMID:23921302
- Ucn: ISO PMID:15806110
- Atp1a1 (ATPase, Na+/K+ transporting, alpha 1 polypeptide): ISO from CTD PMID:29702141
- Slc2a1: ISO PMID:10336852
- Mir126a: ISO from CTD PMID:22050707
- Mdm2: ISO PMID:14644432
- Lum: ISO PMID:11348051
- H19: ameliorates, IMP PMID:31284127
- Yes1: IEP PMID:30259997
- Nfkbia: treatment, ISO PMID:19304943
- Mir743b: EXP from CTD PMID:22050707
- Mir188 (microRNA 188): ISO from CTD PMID:22050707
- C3: ISO PMID:11560858
- Agt: ISO from CTD PMID:19166939
- Slc9a1 (solute carrier family 9 (sodium/hydrogen exchanger), member 1): ISO PMID:22803959
- Jak2: treatment, ISO PMID:23747931; ISO PMID:23796350
- Atp2a1: ISO PMID:17630344
- Blk: ISO PMID:17562528
- Mir346: ISO from CTD PMID:22050707
- Cybb: ISO from CTD PMID:19207477
- Aifm1: IMP PMID:23685150; ISO PMID:23685150
- Sfrp2: ISO PMID:19109969
- Mirlet7i: ISO from CTD PMID:22050707
- Crebbp: treatment, ISO PMID:24338162
- Suv39h1: treatment, ISO PMID:24752040
- Bnip3: ISO PMID:28661226 | treatment, ISO PMID:16645637
- Mir30c-1: ISO from CTD PMID:34217758
- Kcnj11: IMP PMID:17906066
- Cxcl5: ISO PMID:11342480
- Stat1: ISO PMID:16935931
- Procr: treatment, ISO PMID:26994471
- Casr: ISO PMID:21766206
- Spp1: IDA PMID:15165989
- Mir296: ISO from CTD PMID:22050707
- Il6ra: ISO PMID:16056242
- Il6 (interleukin 6): treatment, ISO PMID:27087891; ISO PMID:31583047
- Brd4: IEP PMID:33982231
- Agtr1a: ISO PMID:21078800
- Prkcb: ISO PMID:15878997
- Ankrd1 (ankyrin repeat domain 1): ISO PMID:19299913
- Angpt2: ISO PMID:12737621
- Pawr: treatment, ISO PMID:18055876
- Smad1: ISO PMID:15911698
- Ephx2: ISO from CTD PMID:19834332
- Ednra: ISO PMID:18586023
- Irf9: ISO PMID:25150882 | ameliorates, IMP PMID:25150882 | exacerbates, IDA PMID:25150882
- Mir451a: ISO from CTD PMID:22050707
- Vcan: ISO PMID:16311904
- Kcnj8: ISO PMID:12234964
- Ppargc1a: treatment, IDA PMID:19096023
- Atp5f1d: ISO PMID:25305180 | treatment, ISO PMID:26109848
- Hspa5: treatment, ISO PMID:24129401; ISO PMID:25547710
- Bcl2l1: treatment, ISO PMID:12668130
- Mir666: EXP from CTD PMID:22050707
- Ada: ISO PMID:16641873
- Cat: ISO PMID:11510883; ISO from CTD PMID:21600015
- Cast: ISO PMID:12482022 | ameliorates, ISO PMID:14519437
- Il18rap: IEP PMID:19164288
- S100b: ISO PMID:21663912
- Ager: ISO PMID:16505177
- Gsr: treatment, ISO PMID:24769323
- Bax: ISO from CTD PMID:20026869 | treatment, ISO PMID:21223820; ISO PMID:25547710; ISO PMID:31583047
- Mir193a: ISO from CTD PMID:22050707
- Mapk3: ISO PMID:28814571 | treatment, ISO PMID:25345742
- Timp4: ISO PMID:12707244
- Cnr1 (cannabinoid receptor 1): ISO PMID:18771032
- Mir10b: ISO from CTD PMID:22050707
- Mir196b: ISO from CTD PMID:22050707
- Mir493: ISO from CTD PMID:22050707
- Edn1: ISO from CTD PMID:15642760; ISO PMID:18586023
- Map1lc3a (microtubule-associated protein 1 light chain 3 alpha): IEP PMID:20812860 | treatment, ISO PMID:20821058
- Map2k6: IMP PMID:14749328; ISO PMID:15492008
- Vdac1: ISO from CTD PMID:25488258
- Casp1: ISO from CTD PMID:14998631
- Mir27b: ISO from CTD PMID:22050707
- Sord: ISO PMID:14525943; ISO from CTD PMID:18549825
- Prkd1: ameliorates, IMP PMID:24345679
- Phlda3: ISO from CTD PMID:34351043
- Esr1: ISO PMID:18314151
- Sod2 (superoxide dismutase 2, mitochondrial): IDA PMID:11864929 | treatment, ISO PMID:12668130
- Rela: ISO PMID:18636044 | treatment, ISO PMID:31583047
- Mir27a: ISO from CTD PMID:22050707
- Bad: ISO PMID:15339931 | treatment, ISO PMID:23364609
- Arrb2: ISO PMID:29016703
- Mir361: ISO from CTD PMID:22050707
- Hdac3: ameliorates, IMP PMID:33982231
- Anxa1: IMP PMID:22924634; ISO PMID:11641252 | treatment, ISO PMID:22924634
- Kng1: ISO from CTD PMID:2535056
- Mir183: ISO from CTD PMID:22050707
- Ppara: ISO from CTD PMID:16411023
- Htra2: IEP PMID:15611365
- Akt2: ISO PMID:16418318
- Mir15a: ISO from CTD PMID:22050707
- Tgfb1: treatment, ISO PMID:22913380
- Il18: IMP PMID:19164288; ISO PMID:19805173
- Ahr: treatment, ISO PMID:35788946
- Btg2: ISO PMID:12909328
- Myd88: ISO PMID:14962484
- Mir582 (microRNA 582): ISO from CTD PMID:22050707
- Il36rn: ISO PMID:32048631
- Mir137 (microRNA 137): ISO from CTD PMID:22050707
- Mir376a: EXP from CTD PMID:22050707
- Oxt (oxytocin): ISO PMID:19234577
- Nppb: ISO PMID:21168723
- Xdh: ISO PMID:3162724
- Mir301b: ISO from CTD PMID:22050707
- Mir503: ISO from CTD PMID:22050707
- Nos3: ISO from CTD PMID:12354446; ISO PMID:18390819; ISO PMID:20828747 | treatment, ISO PMID:29274587; ISO PMID:29299201
- Il1b: ISO PMID:17134725 | treatment, ISO PMID:31583047
- Mir362: ISO from CTD PMID:22050707
- Adrb2: ISO PMID:16269402
- Mir23b: ISO from CTD PMID:22050707
- Mmp1a: ISO PMID:12892382; ISO PMID:17996137
- Slc2a4: ISO PMID:10336852
- Cnr2: ISO PMID:17950273
- Mir28a: ISO from CTD PMID:22050707
- Uts2r: ISO PMID:17900760
- Mir145a: ISO PMID:33658472 | treatment, ISO PMID:31583047
- Ptgs2: ISO PMID:17660401
- Oprd1 (opioid receptor, delta 1): ISO PMID:12136724
- Atf3: ISO PMID:11485922
- Gsk3b: treatment, ISO PMID:20217242; ISO PMID:26918336; ISO PMID:29978610
- Hspa1a: treatment, ISO PMID:20501665
- Mir375: ISO from CTD PMID:22050707
- Hrh2: susceptibility, IMP PMID:23467745
- Hsp90aa1: disease progression, ISO PMID:27076094
- Mmp1b: ISO PMID:12892382; ISO PMID:17996137
- Il10: ISO PMID:19275881 | treatment, ISO PMID:23840272
- Diablo: ISO from CTD PMID:14998631
- Hspa1b: treatment, ISO PMID:20501665
- Pparg: IMP PMID:18562925
- Il18bp: IEP PMID:19164288; ISO PMID:19805173
- Mir134: ISO from CTD PMID:22050707
- Inhba: IEP PMID:30765322
- Mir181c: ISO from CTD PMID:22050707
- Alox5: ISO PMID:20011686
- Mir10a: ISO from CTD PMID:22050707
- Mir335: ISO from CTD PMID:22050707
- Serpine1 (serine (or cysteine) peptidase inhibitor, clade E, member 1): treatment, ISO PMID:26958805
- Mir20b: ISO from CTD PMID:22050707
- Mstn: IEP PMID:30765322
- Thbs1: ISO PMID:16179730
- Fas: treatment, ISO PMID:21316771
- Trp53: ISO PMID:18317410
- Ucp2 (uncoupling protein 2 (mitochondrial, proton carrier)): ISO PMID:19526854
- Pik3cg: IMP PMID:20179753
- Hc: ISO PMID:9631876 | treatment, ISO PMID:23067403
- Mir542: ISO from CTD PMID:22050707
- Casp9: ISO PMID:11934844; ISO from CTD PMID:14998631 | ameliorates, IEP PMID:30259997 | treatment, ISO PMID:29538428
- Slc25a4 (solute carrier family 25 (mitochondrial carrier, adenine nucleotide translocator), member 4): treatment, ISO PMID:24126566
- Plcd1: ISO PMID:12623065
- Abcc8: IAGP PMID:18316485
- Esr2: IMP PMID:18656630
- Tek: ISO PMID:12737621
- Ccl2: ISO PMID:10908159; ISO from CTD PMID:12087064
- Cx3cr1: ISO PMID:15786508
- Fadd: IEP PMID:26038570 | treatment, ISO PMID:26948086
- Hmgb1: ISO from CTD PMID:21113057 | treatment, ISO PMID:19540007; ISO PMID:23531454
- Cxcl2: ISO PMID:11342480
- Mbl2: treatment, ISO PMID:25482922
- Mir21a (microRNA 21a): ISO PMID:19380620; ISO from CTD PMID:22050707 | exacerbates, IMP PMID:24825878
- Tnf: ISO PMID:24157164 | treatment, ISO PMID:31583047
- Icam1: ISO from CTD PMID:12087064; ISO PMID:20851484
- Mir327: EXP from CTD PMID:22050707
- Vcam1 (vascular cell adhesion molecule 1): ISO PMID:23052973
- Prkg1: treatment, ISO PMID:18332860; ISO PMID:19845676
- Klrk1: treatment, ISO PMID:23953572
- Lep: ISO PMID:21122204
- Nfe2l2: IEP PMID:24915518
- Mir142 (microRNA 142): ISO from CTD PMID:22050707
- Ppard: ISO PMID:19997057
- Grk2: IEP PMID:23467820 | severity, IMP PMID:24170934 | susceptibility, IMP PMID:27601479 | treatment, ISO PMID:27296507; ISO PMID:27865836
- Cobll1: ISO from CTD PMID:34355838
- Prkaa2: treatment, ISO PMID:20501665
- Nfe2l1: treatment, ISO PMID:20501665
- Nos2: ISO from CTD PMID:12003803; ISO PMID:21844074
- Adipoq (adiponectin, C1Q and collagen domain containing): ISO from CTD PMID:16155579
- Ucp3: ISO PMID:19526854
- Cxcl1: ISO PMID:11342480
- Akt1: ISO PMID:20217242
- Ank2: ISO PMID:9378703
- Selp: ISO from CTD PMID:12087064; ISO PMID:21146547
- Rhoa: ISO PMID:17322412
- Slc8a1: ISO from CTD PMID:15215644; ISO PMID:17267548; ISO PMID:17822695
- Tnc (tenascin C): ISO PMID:20554738
- Ednrb (endothelin receptor type B): ISO PMID:21048781
- Mir494: IEP PMID:20837890 | ameliorates, IDA PMID:33982231; IMP PMID:20837890
- Parp1: IMP PMID:23598272; IMP PMID:9670921
- Lepr: ISO PMID:15284063; ISO PMID:17134725
- Olr1: treatment, ISO PMID:12384456
- Il1rl2: ISO PMID:32048631
- Adrb1: ISO from CTD PMID:10900253; ISO PMID:17201736
- Xiap: ISO from CTD PMID:14998631 | treatment, ISO PMID:20501665
- Egln1: susceptibility, IMP PMID:20185832
- Sh2b3 (SH2B adaptor protein 3): ISO PMID:25628389
- Il1a (interleukin 1 alpha): ISO PMID:7622355 | treatment, ISO PMID:8576926
- Casp12: ISO from CTD PMID:14998631; ISO PMID:19406177 | treatment, ISO PMID:25547710
- Mir376b (microRNA 376b): ISO from CTD PMID:22050707
- Snhg1: IEP PMID:31792649
- Mir672: EXP from CTD PMID:22050707
- Dnm1l: ameliorates, IEP PMID:30259997
- Mir222: ameliorates, IDA PMID:25863248
- Serpina3n (serine (or cysteine) peptidase inhibitor, clade A, member 3N): ISO PMID:7562495
- Mir411: ISO from CTD PMID:22050707
- Nucleolin: ISO PMID:23594402
- Gdf11: IEP PMID:30765322
- Mir201: EXP from CTD PMID:22050707
- Ece1: ISO PMID:12193087; ISO PMID:18586023
- Tfrc (transferrin receptor): ISO from CTD PMID:18549825
- Casp3: ISO from CTD PMID:14998631; ISO PMID:18470603 | ameliorates, IEP PMID:30259997 | treatment, ISO PMID:29538428
- Cflar: treatment, ISO PMID:18466417
- Gcg: treatment, ISO PMID:24125539
- Mir500: EXP from CTD PMID:22050707
- Mapk1: ISO PMID:15653762 | treatment, ISO PMID:25345742
- Hif1a: ISO PMID:12189448; ISO from CTD PMID:18549825; ISO PMID:19727523 | treatment, ISO PMID:20170615
- Mbl1: IMP PMID:15972690; ISO PMID:20216929
- Ccr5 (C-C motif chemokine receptor 5): ISO PMID:15786508
- Irak1: ISO PMID:15793310
- Ank1: ISO PMID:9378703
- Gja1: ISO from CTD PMID:17445419
- Acvr2b: IEP PMID:30765322 | treatment, ISO PMID:30765322
- Mir369: ISO from CTD PMID:22050707
- Mir758: ISO from CTD PMID:22050707
- Mir741: EXP from CTD PMID:22050707
- Pecam1: ISO PMID:8989147
- Pdia3: ISO PMID:12872233
- Mir337: ISO from CTD PMID:22050707
- Mir34c: ISO from CTD PMID:22050707
- Alb: ISO from CTD PMID:9572063
- Nox1: ISO PMID:33658472
- Atp2a2: ISO from CTD PMID:10734148 | treatment, ISO PMID:28637456
- Mir206: ISO from CTD PMID:22050707
- Sirt1 (sirtuin 1): ISO from CTD PMID:21060073
- Tlr4: ISO PMID:14962484; ISO PMID:32626996
- Mir351: EXP from CTD PMID:22050707
- Uts2: ISO PMID:17900760
- Ndufs1: treatment, ISO PMID:21700931
- Hsf1: IMP PMID:22426029
- Hrh3: ISO PMID:15076218
- Mir30a: treatment, ISO PMID:25137026
- Vdr: IEP PMID:25365634
- Il1rn: ISO PMID:22649318
- Shh: ISO PMID:18228117
- Stat3: treatment, ISO PMID:23796350
- Agl: ISO PMID:9281456
- Becn1: IMP PMID:20812860 | treatment, ISO PMID:20821058
- Mir210: ISO PMID:28661226 | sexual dimorphism, IMP PMID:35296158
- Pten: ISO from CTD PMID:19038262 | treatment, IMP PMID:20951693
- Mir140: IEP PMID:31792649 | exacerbates, IMP PMID:30259997
- Npr3: ISO PMID:15337698
- Mapk8 (mitogen-activated protein kinase 8): ISO PMID:15309413 | treatment, ISO PMID:31583047
- Smad3 (SMAD family member 3): treatment, ISO PMID:22913380
- Tnni3: ameliorates, IEP PMID:30259997
- Mir452: ISO from CTD PMID:22050707
- Mir146b: ISO PMID:19380620
- Mir320 (microRNA 320): ameliorates, ISO PMID:25268616 | treatment, IMP PMID:19380620; ISO PMID:30840298
- Mir433: ISO from CTD PMID:22050707
- Gapdh: treatment, ISO PMID:27129213
- Pln: ISO from CTD PMID:10734148 | treatment, ISO PMID:21934351
- Cbl: severity, IMP PMID:24583314
- Mir26a-1: treatment, ISO PMID:29978610
- Map3k5 (mitogen-activated protein kinase kinase kinase 5): treatment, ISO PMID:31583047
- Mir207: EXP from CTD PMID:22050707
- Mfn2: treatment, ISO PMID:24721408
- Gpx3 (glutathione peroxidase 3): ISO PMID:11043918
- Ptger3: treatment, ISO PMID:10193764
- Mir429: ISO from CTD PMID:22050707
- Bid: ISO PMID:11934844; ISO PMID:19940077
- Mir532: ISO from CTD PMID:22050707
- Mki67: ISO PMID:22405128
- Mir744: ISO from CTD PMID:22050707
- Mir598: ISO from CTD PMID:22050707
- Mb: IDA PMID:15132981 | treatment, ISO PMID:31455109
- Nppc: ISO PMID:15337698
- H2ax (H2A.X variant histone): treatment, ISO PMID:23108649
- Apex1: ISO PMID:17602955
- Serping1: treatment, ISO PMID:16942749
- Casp8: ISO PMID:11934844; ISO from CTD PMID:14998631
- Hsp90b1: ISO PMID:27076094
- Tlr2: ISO PMID:19274437; ISO PMID:32626996 | treatment, ISO PMID:22402367; ISO PMID:32377693
- Casp7: ISO from CTD PMID:14998631 | treatment, ISO PMID:29538428
- Mir186: ISO from CTD PMID:22050707
- Bcl2: ISO PMID:16289365 | treatment, ISO PMID:20821058; ISO PMID:23364609; ISO PMID:31583047
- Vegfa: ISO from CTD PMID:22050707
- Npy1r (neuropeptide Y receptor Y1): ISO PMID:17562528
- Rap1a: treatment, ISO PMID:20501665
- Ccr2: ISO PMID:15786508
- Mir330 (microRNA 330): ISO from CTD PMID:22050707
